Organism: Homo sapiens
Source: Enrichr library Rummagene signatures
Set type: gene sets mined from supplementary tables of open-access papers
Resource: https://rummagene.com/

Labelled down (11):
- FBP1 (fructose-bisphosphatase 1)
- KMO (kynurenine 3-monooxygenase)
- IER3 (immediate early response 3)
- DUSP5 (dual specificity phosphatase 5)
- CUEDC1 (CUE domain containing 1)
- GPRC5A (G protein-coupled receptor class C group 5 member A)
- DUSP6 (dual specificity phosphatase 6)
- GDF15 (growth differentiation factor 15)
- DKK1 (dickkopf Wnt signaling pathway inhibitor 1)
- ERBB2 (erb-b2 receptor tyrosine kinase 2)
- CYB5A (cytochrome b5 type A)

Gene list: PMC3781103-pone.0074993.s009.xlsx-468-GEO DOWN-Unnamed 6
Study: PMC3781103
